Organism: Mus musculus (genes given as human orthologs)
Source: Harmonizome dataset MPO Gene-Phenotype Associations
Set type: phenotype
Association: gene-phenotype associations from phenotyping studies of knockout mice
Measurement: association by various assays depending on phenotype

Genes (20):
TP63, GLI3, SALL4, SESTD1, RAD23B, SALL1, PCSK5, TBXT, HOXD12, PLG, HOXD13, SFN, EFNB2, WNT5A, RIPK4, GDF11, IFT172, SHH, DACT1, NOG

Gene set: abnormal anal canal morphology
any structural anomaly in the terminal portion of the alimentary canal, which begins at the anorectal junction, where the rectal ampulla abruptly narrows as the alimentary canal pierces the pelvic diaphragm (levator ani), and ends at the anal verge, when the anoderm that lines the lower anal canal changes to hairy perianal skin; surrounded by the internal and external anal sphincters (Mammalian Phenotype Ontology, MP_0009053)
Link: http://www.informatics.jax.org/searches/Phat.cgi?id=MP:0009053
